GO term: adenylate cyclase-inhibiting G protein-coupled receptor signaling pathway
Species: Canis lupus familiaris
Database: Gene Ontology annotations
Description: A G protein-coupled receptor signaling pathway in which the signal is transmitted via the inhibition of adenylyl cyclase activity and a subsequent decrease in the intracellular concentration of cyclic AMP (cAMP).
Identifier: GO:0007193
Synonyms: adenylate cyclase-inhibiting GPCR signaling pathway; G protein signaling, adenylate cyclase inhibiting pathway; G protein signaling, adenylyl cyclase inhibiting pathway; G protein signalling, adenylate cyclase inhibiting pathway; G protein signalling, adenylyl cyclase inhibiting pathway; G-protein signaling, adenylate cyclase inhibiting pathway
Parent terms: is a adenylate cyclase-modulating G protein-coupled receptor signaling pathway
Child terms with annotated genes: adenylate cyclase-inhibiting dopamine receptor signaling pathway (4); adenylate cyclase-inhibiting G protein-coupled glutamate receptor signaling pathway (9); adenylate cyclase-inhibiting G protein-coupled acetylcholine receptor signaling pathway (7); adenylate cyclase-inhibiting serotonin receptor signaling pathway (8); adenylate cyclase-inhibiting adrenergic receptor signaling pathway (4)
Aspect: biological process
Evidence codes: IBA biological aspect of ancestor; IEA electronic annotation; ISS sequence or structural similarity

Genes annotated directly (7):
- GPR146 (G protein-coupled receptor 146): involved in, IBA
- ADRB3 (adrenoceptor beta 3): involved in, IEA; ISS
- GPR176 (G protein-coupled receptor 176): involved in, IBA
- PALM (paralemmin): involved in, IBA
- HTR1D (5-hydroxytryptamine receptor 1D): involved in, ISS
- CXCR4 (C-X-C motif chemokine receptor 4): involved in, ISS
- ADORA3 (adenosine A3 receptor): involved in, ISS; IEA

Genes annotated directly: involved in, IEA (31):
- AKAP5 (A-kinase anchoring protein 5)
- NMUR2 (neuromedin U receptor 2)
- MRGPRD (MAS related GPR family member D)
- AKAP12 (A-kinase anchoring protein 12)
- ADCY2 (adenylate cyclase 2)
- ADGRG3 (adhesion G protein-coupled receptor G3)
- ADCY7 (adenylate cyclase 7)
- OPN3 (opsin 3)
- NPY2R (neuropeptide Y receptor Y2)
- NPY1R (neuropeptide Y receptor Y1)
- SMO (smoothened, frizzled class receptor)
- HTR1E (5-hydroxytryptamine receptor 1E)
- DRD4 (dopamine receptor D4)
- ADCY4 (adenylate cyclase 4)
- C3AR1 (complement C3a receptor 1)
- ADGRG6 (adhesion G protein-coupled receptor G6)
- OXTR (oxytocin receptor)
- ADRA2B (adrenoceptor alpha 2B)
- GNAI3 (G protein subunit alpha i3)
- P2RY12 (purinergic receptor P2Y12)
- HRH4 (histamine receptor H4)
- HTR1F (5-hydroxytryptamine receptor 1F)
- LPAR1 (lysophosphatidic acid receptor 1)
- C5AR1 (complement C5a receptor 1)
- CASR (calcium sensing receptor)
- FPR2 (formyl peptide receptor 2)
- PRKACA (protein kinase cAMP-activated catalytic subunit alpha)
- GNAI1 (G protein subunit alpha i1)
- PDE2A (phosphodiesterase 2A)
- NMUR1 (neuromedin U receptor 1)
- OPN4 (opsin 4)

Genes annotated directly: involved in, IBA; IEA (6):
GNAI2, GPR37, GPR37L1, INSL3, MTNR1A, PSAP

Further genes annotated to more specific terms (24):
ADRA2A, GRM6, DRD2, GRIK3, CHRM4, A0A8I3NAA7, GRM8, CHRM5, GRM1, HTR1B, ADRB2, GRM4, GRM7, HTR5A, GRM2, CHRM2, CHRM3, HTR1A, GRM3, DRD3, GRM5, CHRM1, ADRA2C, HRH3
